Organism: Drosophila melanogaster
Source: FlyBase gene groups

U7 sm proteins (U7-SM) (7):
Lsm10 Lsm11 SmB SmD3 SmE SmF SNRPG

Spliceosomal sm proteins (SM) (7):
- SmD2 (Small ribonucleoprotein particle protein SmD2)
- SNRPG (Small nuclear ribonucleoprotein G)
- SmE (Small ribonucleoprotein particle protein SmE)
- SmD1 (Small ribonucleoprotein particle protein SmD1)
- SmB (Small ribonucleoprotein particle protein SmB)
- SmF (Small ribonucleoprotein particle protein SmF)
- SmD3 (Small ribonucleoprotein particle protein SmD3)

Gene group: Sm proteins (SM-ALL)
Identifier: FBgg0000632
Child terms with annotated genes: U7 sm proteins (U7-SM) (7); Spliceosomal sm proteins (SM) (7)
